# 303 min post first-cleavage Ce

Organism: Caenorhabditis elegans
Source: WormBase development annotations

The time period encompassing the 303rd minute post first cleavage at 20 Centigrade with respect to Sulston's lineage tree.

Genes expressed at this stage: WBPaper00040986 (72):
saeg-2, ceh-16, attf-4, sdz-28, rad-54.L2, zip-8, pha-4, F21D5.9, mnm-2, lin-26, moe-3, nhr-69, fkh-4, rbm-26, pros-1, pbrm-1, C50F7.5, cdc-5L, cep-1, tlp-1, die-1, eef-1A.1, myrf-2, nfyb-1, dsl-1,
ges-1, F16B12.6, elt-1, ceh-21, dpy-31, B0310.2, nhr-68, ceh-6, C25D7.10, gadr-1, pal-1, R144.3, cnd-1, T22C8.3, ceh-41, egl-27, nhr-25, tps-2, unc-130, alr-1, eor-1, tbx-8, lin-32, sup-37, tbx-9,
elt-6, madf-10, dhhc-10, mab-5, ceh-43, nhr-49, glp-1, vab-7, tbx-11, mir-57, sma-9, pgp-3, ceh-32, lin-11, lin-39, lsy-27, egl-5, ama-1, nhr-23, swsn-7, ttx-3, nhr-171

Identifier: WBls:0000414
Parent terms: is a occurrent; is a C. elegans life stage occurring during enclosing embryo; part of enclosing embryo Ce
